microRNA set: SLC12A8
Species: Homo sapiens
Database: miEAA, miRTarBase mature

microRNAs (14):
hsa-miR-1227-3p hsa-miR-2467-3p hsa-miR-377-5p hsa-miR-425-3p hsa-miR-4252 hsa-miR-4257 hsa-miR-455-3p hsa-miR-4680-5p hsa-miR-550b-2-5p hsa-miR-6086 hsa-miR-6499-3p hsa-miR-6516-5p hsa-miR-6807-5p hsa-miR-6828-5p
